microRNA set: GO0030916 otic vesicle formation
Species: Homo sapiens
Database: miEAA, miRWalk GO mature

microRNAs (12):
- hsa-miR-335-5p
- hsa-miR-101-3p
- hsa-miR-328-3p
- hsa-miR-125b-5p
- hsa-miR-19b-1-5p
- hsa-miR-215-5p
- hsa-let-7b-5p
- hsa-miR-145-5p
- hsa-miR-1-3p
- hsa-miR-192-5p
- hsa-miR-199a-5p
- hsa-miR-186-5p
